Set: Depressive Disorder
Species: Homo sapiens
Database: Harmonizome dataset HuGE Navigator Gene-Phenotype Associations
Description: A condition characterized by pervasive dysphoric mood, loss of interests, and inability to experience pleasure. (Human Phenotype Ontology, HP_0000716)
Set type: phenotype
Association: gene-phenotype associations by automated GWAS curation
Measurement: genetic association by text-mining

Genes (183):
LGSN, FIGN, RORA, NPAS2, ASMT, GAD2, COMT, EPHB1, CRHR2, OXTR, GAD1, CCK, NUP214, PDE1C, DBP, NOS1AP, GABRB3, TNF, TFAP2B, NR3C2, KLK8, DRD2, TAAR6, P2RX7, PON1,
MOB1B, MTHFR, NGFR, FADS1, PPM1A, GRIK4, PLXNA2, CRY2, NARF, GSTT1, IL11, NPAS3, CLOCK, CNR1, HTR2A, AGO1, BMAL1, ADCY9, UST, SLC6A3, MYO3A, KDR, MTR, GMIP, IL4,
TPH1, TH, PDE1A, IL6, FASN, APOE, MED12, CAT, MAOA, HTT, CREB1, ALK, ALKBH3, GRID1, IL1B, DIO1, KCNJ6, PLA2G2A, MSH2, GSK3B, IL10, PDE6A, GNB3, PER1, CNR2,
CDH13, CXCL8, S100A10, NOS3, MLH1, RAI1, LEP, ACSL4, NOS2, PCLO, MAP2K5, NR1D1, DGCR8, ESR1, SLC39A4, DBH, MTRR, NRG1, HMGB4, CHAT, SLC18A2, TIMELESS, CNTF, PTGS2, HTR1B,
KPNA3, GRIA3, FADS2, DDC, GPR50, TTC1, NTRK3, FAM135A, SLC10A1, CDH17, CSNK1E, SLC6A2, GRM1, IDO1, LTA4H, EGFR, HTR3B, BHLHE40, DTNBP1, OPRM1, WWC1, ACE, HDAC5, FKBP5, GSTM1,
ABLIM1, NR3C1, CTSD, BMAL2, CSMD2, ALDH2, ALOX5AP, PER3, HTRA1, OR4B1, NFIL3, RHBDF1, KCNK2, HTR2C, AVPR1B, M6PR, BHLHE41, APOA4, NOS1, CNOT3, ABCB1, HTR1A, PDE9A, CRHR1, NTRK2,
SLC6A4, CYP2C19, GBA1, NPY, CACNA1C, ADRA2A, CYP1A2, ANK3, CYP2D6, CPOX, GRM3, DGKH, PER2, CRY1, POLR3C, BDNF, DAOA, CHRNA3, DRD1, PDE4B, HTR6, HTR3A, PDE11A, HTR1D, SLC6A15,
TIPIN, CMTM8, DRD3, MC1R, DRD4, TPH2, VEGFA, CHRM2
